Organism: Mus musculus
Source: RegNetwork

Targets (829):
1110004F10Rik, 1600012H06Rik, 2510009E07Rik, 4930523C07Rik, Abcg4, Abhd14a, Ablim3, Abraxas2, Acaa2, Acbd6, Acsl1, Actn1, Adam22, Adam23, Adamts5, Adamts9, Adcy1, Adgrb3, Adgrg6, Adgrl1, Adipor2, Ado, Afap1l1, Aff4, Agap1,
Ago1, Ahsa2, AI316807, AI464131, Akap14, Aldh1a1, Amotl1, Ankrd13b, Ankrd27, Ankrd34a, Ankrd40, Ankrd44, Ap2a1, Aph1b, Aph1c, Appbp2, Araf, Arf6, Arhgap15, Arhgef12, Arid4b, Ark2c, Arl5b, Arl8b, Arpp19,
Arrb1, Asic1, Asxl3, Atat1, Atl1, Atp1b1, Atp8b4, Atxn2, AW554918, Aym1, B3gat1, Bahd1, Barx2, Bbx, BC031353, Bcl11b, Bend3, Birc6, Bivm, Bltp3b, Bmi1, Bpnt2, Bptf, Braf, Brcc3,
Brinp3, Brpf3, Bsn, C77370, Ca2, Cacna1g, Cacna1i, Cacnb4, Cacul1, Cad, Cadm2, Camk4, Carmil1, Cask, Caskin1, Cbl, Cblb, Cbll1, Cbx5, Ccdc6, Ccdc88a, Ccp110, Cd177, Cd200r1, Cd48,
Cdc42se2, Cdh2, Cdh4, Cdh8, Cebpa, Celf1, Celf5, Cenpb, Cert1, Cfap119, Chd6, Chfr, Chl1, Chm, Chmp5, Chst8, Cldn2, Clk3, Cmbl, Cnn1, Cnot2, Cnot7, Cnrip1, Cntnap2, Colgalt1,
Cops8, Coro1c, Cpeb2, Cpne8, Cradd, Crbn, Creb1, Crebzf, Crkl, Crot, Csde1, Csmd3, Csnk2a1, Ctdspl, Ctnnd2, Cttnbp2nl, Ctxn3, Cytip, D430041D05Rik, D630045J12Rik, Daam1, Dach2, Dagla, Dapp1, Dazap1,
Dbndd1, Dcbld2, Dclk1, Dcn, Dcst1, Dcun1d1, Dcx, Ddx41, Ddx5, Defb2, Des, Desi2, Dhx57, Diaph2, Diras2, Dkk2, Dlg2, Dlst, Dnaaf9, Dnah7b, Dnajc13, Dnajc3, Dnal1, Dnmt3a, Dock9,
Dolpp1, Dpf1, Dpf3, Dpp6, Dpy19l3, Drc8, Dync1i2, E2f7, Ebf2, Ebf3, Echdc2, Eda, Edem1, Efna3, Efnb2, Ehd3, Ehf, Eif5a2, Elfn2, Ell2, Elmo1, Elovl5, Epb41l1, Epc1, Epha5,
Epha7, Epha8, Erc2, Ermp1, Exoc5, Extl3, F13b, Faap100, Fam13a, Fam20b, Fam229a, Fam3c, Fam78b, Fanci, Fat3, Fbn2, Fbxl14, Fbxl2, Fbxo28, Fbxo41, Fbxo8, Fcho2, Fchsd2, Fcrl2, Fgb,
Fgf12, Fgfr2, Fhod3, Fktn, Flrt3, Fosl2, Foxp2, Frmd4a, Frmpd4, Fubp1, Fut9, Fyco1, Fzd4, Gabpa, Gabrb2, Gabrb3, Galnt13, Galnt3, Gdi1, Gdpd5, Gfpt1, Gja1, Glce, Gldc, Gm527,
Gnai1, Gnai2, Gnao1, Gnas, Gnb1, Gng3, Golga7, Golt1b, Gpatch2l, Gpm6a, Gpr150, Gpr153, Gpr83, Gprc5b, Gpx8, Gria2, Gria4, Grik2, Grik3, Grm1, Gsg1l, Gskip, Gtf2a1, Gucy1a2, Hapln1,
Hc, Hcfc1, Hcn3, Hdac4, Hdac6, Hdgfl3, Hectd2, Hecw1, Herpud2, Hic2, Hivep1, Hivep2, Hlf, Hmgb1, Hnrnpa1, Hoxa1, Hoxa10, Hoxd10, Hp1bp3, Hpcal4, Hs3st2, Hs3st3b1, Htr7, Htra3, Hycc2,
Icam5, Ifi203, Iftap, Igsf11, Ikzf1, Il1rap, Inhbb, Insyn2b, Ipp, Iqcb1, Islr2, Itm2c, Jade1, Jade2, Jdp2, Jmy, Kansl1, Kcna1, Kcnd2, Kcnh1, Kcnip3, Kcnk2, Kcnq5, Kcnt1, Kctd9,
Kdm2a, Kdm3b, Khdrbs1, Kif13a, Kif21b, Kirrel3, Kit, Klf12, Klf14, Klf8, Klf9, Klhdc10, Klhdc8a, Klhl13, Klhl29, Kmt2a, Kng2, Kpnb1, L3mbtl3, Larp4b, Lasp1, Lgalsl, Lgr4, Lhfp, Lhfpl3,
Lifr, Lin28b, Lin7a, Lmnb1, Lmo3, Lmo7, Lox, Lrat, Lrch1, Lrp1, Lrrc1, Lrrn1, Lypd6b, Mafg, Magi2, Man2a1, Mapk8ip3, Marchf4, Marcks, Mark2, Mast4, Mbd6, Mbnl1, Mbnl2, Mcc,
Mcf2, Mcf2l, Mdga1, Mecp2, Med1, Med12l, Med17, Mepce, Mfhas1, Mfsd2a, Mid2, Mideas, Mier3, Mindy2, Mir100hg, Mknk1, Mllt3, Mmp24, Mob1b, Mocs1, Mpped2, Ms4a4b, Ms4a6d, Msi2, Mstn,
Mtf2, Mtmr1, Mtmr11, Mtmr12, Myh8, Myo16, Mysm1, Myt1l, Naa15, Nacc1, Nacc2, Nat8l, Nav3, Nbea, Ncan, Ncoa4, Ndrg4, Necab1, Nectin1, Neo1, Net1, Neurl4, Nfatc3, Nfe2l1, Nfia,
Nfil3, Nhsl2, Nhsl3, Nkiras1, Nlrp14, Nlrp9b, Nmt2, Nol4l, Npas2, Npy1r, Nr1d2, Nr3c1, Nrxn1, Nrxn3, Ntm, Nudt10, Nufip2, Numbl, Nup50, Nxt2, Obi1, Ociad1, Olfm3, Onecut2, Opn3,
Orc5, Osbpl6, Otud7b, Otx1, Pacc1, Pag1, Paip2, Pak3, Pakap, Parp12, Pax9, Pbx2, Pcdh10, Pcdh12, Pcdh8, Pcdha1, Pcdha10, Pcdha11, Pcdha12, Pcdha2, Pcdha3, Pcdha4, Pcdha5, Pcdha6, Pcdha7,
Pcdha8, Pcdha9, Pcdhac1, Pcdhac2, Pclo, Pcnp, Pde12, Pde7a, Pde8b, Pdgfc, Pdgfra, Pdzd4, Pex2, Pfn2, Phaf1, Phb2, Pheta1, Phf6, Pi4k2a, Piezo2, Pik3c2a, Pik3r1, Pkp4, Plcg1, Pld5,
Plgrkt, Plppr4, Plxna4, Plxnc1, Pold3, Pold4, Pou3f3, Pou5f1, Ppargc1a, Pphln1, Ppig, Ppme1, Ppp1cc, Ppp1r12c, Ppp1r26, Ppp2r2a, Ppp2r2c, Ppp2r5a, Ppp2r5c, Ppp2r5d, Ppp4r2, Ppp4r3b, Prkar2b, Prkg1, Prox2,
Prrc1, Prrg3, Psd2, Psg21, Ptp4a1, Ptpa, Ptpra, Ptprg, Ptprk, Ptprm, Ptprr, Pum1, Pum2, Pxn, Qser1, Rab1, Rab6a, Rab8b, Rabep1, Rabgap1l, Ranbp10, Rap1gap, Rap1gds1, Rapgef2, Rapgef4,
Rara, Rasl10a, Rassf2, Rassf5, Rbm47, Rbms3, Rc3h2, Rcbtb1, Rcc1, Reln, Reps2, Ret, Retnlg, Rfc3, Rffl, Rgs8, Rhobtb1, Rictor, Rimbp2, Rimbp3, Riox2, Ripor2, Rlim, Rnf103, Rnf114,
Rnf139, Rnf19b, Rnf207, Rnf214, Rnf220, Rnf38, Rnf41, Robo1, Robo2, Ropn1, Rps6kb1, Rrp8, Rtn3, Rtn4, Runx2, Runx3, Rybp, Samd8, Samtor, Saraf, Sash1, Satb2, Scaf11, Scai, Scamp5,
Scn1a, Scn2b, Scn4b, Scn8a, Scnn1g, Scrt1, Scyl1, Sdc2, Sdha, Sec14l1, Sec22a, Sec61a1, Selenoi, Sema6a, Sema6b, Senp1, Sephs1, Serinc5, Serp1, Serpini1, Sertad2, Sertad4, Setbp1, Setd7, Sfmbt1,
Sfmbt2, Sfrp2, Sfxn5, Sgcz, Sgk3, Sh2d1a, Sh3d19, Sh3gl1, Sh3kbp1, Sh3rf1, Shank2, Shc4, Shfl, Shisa6, Shoc2, Shtn1, Ski, Skil, Slain1, Slain2, Slc12a2, Slc16a10, Slc18a2, Slc1a2, Slc22a23,
Slc2a13, Slc30a1, Slc35f1, Slc39a1, Slc39a12, Slc44a1, Slc5a3, Slc6a1, Slc6a17, Slc6a6, Slc9a6, Slco3a1, Slco5a1, Slf2, Slirp, Smchd1, Smg7, Smpd3, Sncaip, Sncb, Sntb2, Snx13, Snx18, Snx4, Socs3,
Socs6, Socs7, Sorbs1, Sorcs1, Sost, Sox11, Sox5, Sox6, Sp1, Spaca1, Specc1l, Spock3, Spred1, Sprr2a1, Spsb1, Sptbn1, Srcin1, Srek1, Srgap2, Srp72, Srsf10, Sspn, Ssr1, Ssr3, St18,
St8sia4, Stam2, Stk16, Stoml1, Stox2, Stxbp1, Stxbp5, Sulf2, Sv2a, Syngr1, Synj1, Synpo2l, Sys1, Syt1, Syt13, Tac1, Tacc1, Tanc2, Taok1, Tbc1d12, Tbc1d15, Tbc1d8b, Tbl1xr1, Tbx15, Tcea3,
Tcf20, Tcf4, Tdh, Tfap2e, Them6, Thoc2, Thpo, Thrb, Thsd4, Thtpa, Tlk2, Tm9sf2, Tmed8, Tmem106b, Tmem151a, Tmem163, Tmem178, Tmem25, Tmem33, Tmem35a, Tmem68, Tmpo, Tmtc2, Tmub2, Tmx1,
Tnc, Tnfrsf1a, Tob1, Tox3, Tpm3, Tpst2, Trarg1, Trhde, Trim71, Trim9, Trio, Trip12, Trp53inp2, Trpc3, Trpm3, Trps1, Tspan3, Tspan5, Ttbk2, Ttll9, Ttr, Ttyh3, Tub, Tulp3, Tyw3,
Ube2g1, Ube2h, Ube2q2, Ube3a, Ubn2, Ubqln2, Ubr3, Ugt8a, Unc13b, Unc5a, Usp24, Usp32, Usp34, Usp9x, Vat1, Vav3, Vopp1, Vps37a, Vsig4, Vwc2, Wdr44, Wdr48, Wipf1, Wipf2, Wnt2b,
Yeats4, Ypel2, Ywhab, Ywhaz, Yy1, Zbtb11, Zbtb41, Zdhhc8, Zeb2, Zeb2os, Zfp202, Zfp212, Zfp236, Zfp335, Zfp341, Zfp449, Zfp462, Zfp518b, Zfp597, Zfp654, Zfp697, Zfp91, Zfx, Zfyve26, Zfyve27,
Zmat4, Zmiz1, Zmiz2, Znfx1

Regulator: mmu-miR-218-5p
